Transcription factor: SMAD4 (SMAD family member 4)
Species: Homo sapiens
Database: ChEA3 tissue library, ovary
Content: genes co-expressed with the factor in samples of this tissue

Co-expressed genes (300):
TLDC2, TBC1D3E, GJA1P1, LEF1, RBM22P5, TRIM80P, TEX12, RP11-554D14.1, CDK9, TSPOAP1, SNX18P4, CCDC9, MST1, CH17-12M21.1, RP11-101E5.2, MRGPRD, RP11-501H19.2, RP11-40A7.2, AC103563.2, GPR55, GCM2, CTB-118P15.3, FCGR2C, ST6GALNAC6, RP11-45M22.4,
ACTG1P24, CYP46A1, DUSP26, C21orf91, RPL12P9, WNT2B, KRT18P2, BCR, TSKS, RP11-566K19.5, VENTXP7, GTF2IP14, SYNE3, CTB-152G17.5, KRTAP6-3, RP3-461F17.2, ANK1, ZNF90P3, TAL2, BEND3P3, TMEM273, RSRP1, RP11-498M14.1, EPS15P1, HNRNPA3P7,
EEF1DP2, DRD5, LLNLR-271C9.1, MED15P5, GGT3P, CEP164, RP13-254B10.1, RARRES2P6, HPCA, CD44, GGTLC5P, RUFY4, FGFR3, DPYSL5, STX1B, NOS2P2, AC010412.1, AC022405.1, RP5-1187M17.10, MED15P8, ANKH, ACP5, RP11-667M19.5, AL008723.1, CNBD2,
AP000349.1, AP000349.2, TP53AIP1, HS3ST2, IGHVII-23-1, OR6R2P, MAGEA10, PRPF19P1, GALNT16, OR52E7P, LPGAT1, VSTM2A, SPRED3, GABRE, CGNL1, IRAK1BP1, RNF169, CYP2F1, GNPATP, TUBBP2, IRS4, STK36, MTCO3P24, RP13-279N23.2, FAM209A,
IZUMO1, WASH5P, RAPSN, NCAPD3, MFAP3, MRTFB, RP11-144C15.1, UBR2, OR2AE1, ALDH7A1P1, SF3A3P2, DHODH, HACE1, PIAS2, BAGE2, SEMA5A, FAM90A6P, PRB1, TIAM2, SMAD2, HTRA3, SEPTIN3, RP11-402J7.2, CDH23, OR8B1P,
AL358852.1, IFT70A, ZNF154, RP11-481A20.8, CHRNB1, CDK3, HLA-DRB8, TUBA3GP, ARHGAP1, KRTAP20-4, NCKAP1L, LAIR1, LRRN3, PIF1, RP11-823P9.3, DYM, RPL31P60, TRAV22, GARRE1, SDR42E1, FTMT, BCAM, SOHLH1, CLDN19, SHCBP1L,
RFX2, KRI1, TSHZ1, FLCN, MED28P3, AQP1, CD93, ST6GAL2, ZC3H4, RP11-323A7.1, PAGE4, NFE2L3P1, TPI1P1, CLEC16A, RBM22P4, RP11-576N17.3, RP4-666O22.3, SCB-64M4.1, HLA-H, OLIG2, DLGAP2, MTFMT, FAM185A, JCAD, C3orf85,
COLEC12, FEZF1, GNA14, RP11-155G15.3, TRBV5-8, ZNF774, ZBTB7C, RP11-665C16.9, PTP4A2, RP11-748L13.2, RP1-283E3.4, PRR30, RP11-60C6.8, RP11-420K14.6, ENO3, CLEC4GP1, MAFB, CTD-3105H18.14, LYVE1, HSP90AA4P, PLVAP, GAPDHP53, CHRDL1, PLPP3, CTD-3116E22.6,
RP11-321E2.7, ESR2, CD226, ATP6AP1L, LIPT1P1, RP11-615J4.4, SCGB2B2, THBS2, SH3GL1P3, DNM1P28, FHIP2B, FAM180B, PDGFRB, OR2A42, RP11-622C24.1, GSTM3P2, ZNF26, YY1P1, TLR12P, ZDHHC22, RP11-81A1.3, CSPG4P3Y, RP1-224A6.8, SPATS2, RP11-106E7.1,
MTCO3P31, STARP1, BRI3BPP1, TNFSF12-TNFSF13, RP11-88L20.1, FGF13, ZNF776, SF1, IMMTP1, MARK2P4, RCC2P3, CSPG4P4Y, LRRC34P1, OLR1, RP11-986E7.2, EPB41L3, AC104131.1, CEACAMP6, PCDHA10, DMTF1, GIMAP1, RP11-249L12.1, MAP1LC3P, FIMP1, KDM2A,
ZNF12, LIPE, AC005033.6, RP11-216M21.1, RP11-690I21.1, SMCO4, RP11-184I16.3, RP11-409K15.1, RP11-671E7.1, RP1-228H13.2, CTB-179I1.2, AC005077.7, KRTAP21-4P, PRSS41, RP11-430H12.2, RP1-168P16.3, CYP4A22, IMP3P2, RBBP4P2, VCX, RP11-925D8.3, RP11-62C3.8, GAPDHP15, RP11-548K12.6, AC006195.2,
SLC7A5P2, POMC, RPEP3, MYCBPAP, LASP1NB, AK2P2, RP11-395P16.1, SCX, VPS26BP1, CCDC42, PLXDC2, DNAH1, MESTP3, MARK2P15, EVPLL, RP11-793I11.1, SYNDIG1L, DNAAF9, EIF4BP6, CT45A7, DBF4P1, ZNF732, TXLNB, BTNL9, RP3-400B16.2
